microRNA set: TTYH2
Species: Homo sapiens
Database: miEAA, NPInter mature

microRNAs (37):
- hsa-miR-107
- hsa-miR-302c-3p
- hsa-miR-140-3p
- hsa-miR-4298
- hsa-miR-544a
- hsa-miR-4324
- hsa-miR-93-3p
- hsa-miR-3122
- hsa-miR-410-3p
- hsa-miR-1301-3p
- hsa-miR-4316
- hsa-miR-1184
- hsa-miR-1299
- hsa-miR-302a-3p
- hsa-miR-4310
- hsa-miR-302b-3p
- hsa-miR-299-3p
- hsa-miR-125a-3p
- hsa-miR-520e-3p
- hsa-miR-103a-2-5p
- hsa-miR-873-5p
- hsa-miR-372-3p
- hsa-miR-619-3p
- hsa-miR-512-3p
- hsa-miR-1236-3p
- hsa-miR-591
- hsa-miR-520h
- hsa-miR-24-2-5p
- hsa-miR-24-1-5p
- hsa-miR-340-3p
- hsa-miR-520g-3p
- hsa-miR-148b-3p
- hsa-miR-4329
- hsa-miR-3162-5p
- hsa-miR-302d-3p
- hsa-miR-654-3p
- hsa-miR-1302
